Organism: Homo sapiens
Source: Harmonizome dataset TargetScan Predicted Nonconserved microRNA Targets
Set type: microRNA
Association: target gene-microRNA associations predicted using nonconserved miRNA seed sequences
Measurement: association by computational motif search

Genes (651):
SOCS1, FRAS1, CETN3, C2CD5, DDHD2, TECPR2, NR3C1, ZNF544, SNX9, MBD1, ZBTB14, ARF4, ERG, CYYR1, ZIM3, EGF, CNOT6, SLAMF8, YWHAQ, IL3, AMTN, HHLA2, MRRF, CDIN1, SLC51A,
MAST3, SMCO3, PRKX, SLC15A4, CEP44, FAM110B, PRSS35, CPB1, PLEKHJ1, TM7SF3, TRIL, FAM8A1, SSTR2, APP, MKI67, TOR1A, GPR171, CFAP119, PAPOLG, SMC5, ZNF250, CIZ1, LPIN3, GPC5, ALCAM,
ARRDC5, KCNC3, ECHDC2, HS3ST5, ATP5MK, AHCY, SDR42E1, KRT38, CNNM3, RAB11FIP3, LINC01588, CXCR1, CR1, LCE1E, EPCIP, ZNF445, CT45A5, PSORS1C1, RABL6, IPO9, AIRE, TARP, TMEM139, TMEM181, POLR3C,
SPRY4, CLOCK, WEE2, DGKI, SPARC, CLHC1, CPXM2, PERP, ZNF558, CIBAR2, LIAS, RSL24D1, GLDC, PPP1R16A, NEU3, GTF2H5, VDAC3, ITPRIP, TRIM8, ACOT11, RAPGEF6, COIL, ARHGAP36, EDDM3B, CDKAL1,
SLC34A1, MSANTD1, PLA2G3, BEAN1, ARHGEF39, EIF4B, TMEM208, PON1, ACSBG2, CCNY, TRIM36, STK16, PRNP, KMT2A, CCNL2, PML, ZBED4, TDRKH, DGCR8, RPIA, VAMP4, BTG2, ACKR3, IL15RA, REG4,
CARINH, MICB, KLK3, PDXK, DHCR24, JPT1, TSPYL5, FAM171A1, MICA, SDC1, CHMP5, STAC2, PRKRIP1, ARHGEF28, DHX33, MRPS34, TADA1, AMER2, ELF4, NIFK, R3HCC1L, ZNF497, ELP3, SRL, MPPED1,
MTR, PPIP5K1, SGSH, IL10RA, TMEM82, DUSP28, ADA2, ABCC1, MEAF6, TRPM6, TRERF1, ITIH5, TMEM126B, PISD, LYN, CEMIP2, SLC5A1, NIPAL3, VTA1, PCSK9, EPS8L2, L3MBTL2, EHD4, GSTM2, TRIM52,
ALOXE3, CDH17, MINDY1, CHST12, CENPA, SH3PXD2B, CDX2, FGFRL1, GALNS, NEXMIF, WT1, SHC2, OLFM4, TCEA2, POLR3H, CHAC1, C9orf72, RBPJL, SFTPB, OSM, P4HB, GPR4, TEX22, MBNL2, PATE1,
SIX5, C16orf89, NUBPL, GNB5, CDC50A, MIGA2, C2CD2, MMD2, CAMKK2, CSF3, CD5L, TBC1D24, MKNK2, HAUS2, DAO, TNFSF15, HDAC8, KDM7A, MROH6, SERPINF2, GCC1, TMEM74, RAB39A, PDCD2, ABCF2,
GPR12, VMAC, TMEM79, ZNF155, NOTO, SLC43A3, RRP12, UPK3B, CHRNA7, VCP, ZNF780A, ARMC7, IKBKB, SLC2A4, CCBE1, DDX51, STARD3, DDX11, SEMA5B, TPRG1L, METAP2, SHE, CYB5D1, RXRA, MAPRE1,
CTDP1, C11orf86, PGF, ZNF695, TSHR, FBXO2, ZBP1, FAHD1, FSHB, JPH2, RHBDD1, TMEM169, TFDP2, TMEM121B, SEL1L3, CHRFAM7A, COL11A2, AQP6, ANKRD65, FXN, SRRM4, KRTAP5-10, CLMB, CTNNBIP1, ECE2,
MEGF8, ADRA2C, SIDT1, NENF, PRR20E, MTMR1, OXNAD1, PRR29, TMEM215, SUDS3, CD99L2, HS6ST1, ARHGEF12, SEMA3B, PRR20A, VIPR1, GMPR, TRAPPC10, KY, TRIM29, ZHX2, PRR20B, PRR20C, GATB, CDC7,
HSPBP1, CCDC50, CD300LF, MBP, NIPA2, HECA, PKN3, SACK1H, DCAKD, CAPNS1, HCFC1, GPR132, HHLA1, G6PC2, PRR20D, INSL5, SHROOM4, SERPING1, KCP, BACE2, GFAP, TMEM52B, PHETA2, FOCAD, LRRC23,
CPM, MIOX, HID1, MRPS18C, NCALD, SLC35H1, CANT1, SLC15A2, SLC39A8, GCLC, ME2, ZNF100, SIX1, PMM2, COQ8A, CXCL9, ARSI, CD2BP2, PDE4D, ARSG, PCED1A, CHST3, HP1BP3, CELF2, ARVCF,
WDCP, HNF1A, SLA, LRRC14, CFAP20DC, ZNF766, YME1L1, NCLN, KPRP, LRRC27, HNRNPA0, HOXA10, GATD1, NKX3-2, LSM14A, EYA1, LRRC10B, CHKA, GMEB2, CYGB, TSPAN4, FLYWCH1, DHCR7, ADI1, EEPD1,
C15orf40, SHPRH, FRK, CLXN, ATG13, KCNA5, KCNS1, BAALC, ZNF747, DELE1, GSG1L, CCDC134, CD46, FRMD3, NXPE1, RNF125, ZNF587, MSX2, PLVAP, VWA3A, SAMD8, IDO2, CDH5, STAT3, SYNPO2,
KNOP1, NHLRC4, SLC4A1, DTX4, DMBX1, VASH1, PRXL2C, INCENP, TNFRSF10D, ZNF212, ZNF407, RUSF1, CYP2W1, KLHL25, ARSJ, TMPRSS13, CACNG8, FBLN5, EFNA2, KCNA6, H2AJ, ANXA5, CNTN2, WDR76, TTC31,
LRBA, KCNK4, RNF216, USP12, THEM6, BTBD17, POLR3A, MALL, ZNF273, MS4A13, SLC25A23, STC1, EDC3, IFNG, MRPL42, ADH4, RTN4IP1, PPCDC, SPRED2, ATP6V0A1, PGM2L1, TMEM260, RTF1, ZSCAN22, COL4A4,
AP5S1, POLR1G, THOC2, DSG1, PRRG1, HIF3A, SOX18, SAMD10, CBLN1, RILPL2, LRPPRC, WHR1, PRDM4, TMEM94, NPM2, UNG, LMAN1, TRIM63, IBA57, ANKRD23, TXLNA, HLA-DQA2, DRC4, ACVRL1, SP1,
SMARCA2, NRIP3, MCPH1, MPP3, COL6A6, EVI5L, GSTZ1, CDCA5, AK9, SP100, S1PR5, ERI1, GNAI3, NFAT5, PIAS4, CSMD1, ATP10B, PROM2, CX3CL1, JAM3, PLIN4, IL22RA1, MFAP5, TAP2, DCAF10,
TRIB2, KCNK13, KNL1, ASTN1, OTUD7B, SLC16A1, SLU7, TNIP3, UBE3C, ZNF3, CACNA2D4, UQCRQ, RRH, THBS1, CA13, IFITM5, UBE2G2, DLX3, CCP110, WIPI2, EREG, WRNIP1, TMEM132E-DT, NFYA, RAB27A,
TP53INP2, EMCN, TPD52L3, ZNF268, ALDH8A1, SNAPIN, TOR1AIP2, GALNT11, COL25A1, SUMF2, ZBTB3, CKB, DGCR2, ZNF440, CSNK1E, NIT1, SMG6, SLCO1B3, NSD3, ZNF281, HCP5, DORIP1, PARP3, PUS7L, GGH,
PPP1R9B, CWF19L1, SMYD1, ATMIN, ALDH3B2, TBCD, DHRSX, MRI1, POLD4, AFMID, ALG1, ZNF175, ITK, C19orf12, RTL10, DNAJB7, ARHGAP44, HMBOX1, ANXA6, BTBD9, STX12, SLC35F2, FLT1, IL16, PABPN1,
APOBEC3D, RPS27L, APOBEC3F, PARVA, GATA4, SMC6, ASPH, TIMM17A, PLA2G15, KBTBD12, CPNE8, MAPK11, TMEM9B, MZT1, BCL6B, TMEM92, ZNF668, C17orf107, WNT7B, SPINK6, TRIM35, NXPH1, INKA2, IL4R, LAMC2,
BCL2L2-PABPN1, RDH14, FRG2, SFRP4, PLGLB1, PRKAR1A, MTMR6, ADORA3, NT5C1B-RDH14, ZNF253, PLPPR2, ZNF69, APOL1, MAPDA, AWAT1, PAX2, RCHY1, GYS1, IDI2, DHH, TRAPPC2, PLGLB2, CCR8, BTBD2, MUC1,
FNDC10, IFITM10, NSMF, PACS1, PGAM5, HPS1, GJC1, FAM193A, GXYLT2, DUS2, RAD52, FAN1, CYP4V2, PHF23, PLB1, GPR107, ABLIM2, WDR46, MPIG6B, GUCY2F, EOLA1, MAP3K9, LMX1B, KLF11, GRM6,
HMBS

Gene set: hsa-miR-4673
Link: http://www.targetscan.org/cgi-bin/targetscan/vert_70/targetscan.cgi?mirg=hsa-miR-4673
